serotonin metabolic process
Macaca mulatta, Gene Ontology annotations

The chemical reactions and pathways involving serotonin (5-hydroxytryptamine), a monoamine neurotransmitter occurring in the peripheral and central nervous systems, also having hormonal properties.

Identifier: GO:0042428
Synonyms: serotonin metabolism
Parent terms: is a phenol-containing compound metabolic process; is a indole-containing compound metabolic process
Child terms with annotated genes: serotonin biosynthetic process (3); serotonin catabolic process (1)
Aspect: biological process
Evidence codes: IBA biological aspect of ancestor; IEA electronic annotation

Genes annotated directly (4):
- MAOB (monoamine oxidase B): involved in, IBA
- MAOA (monoamine oxidase A): involved in, IBA
- RNF180 (ring finger protein 180): involved in, IBA
- HTR1A (5-hydroxytryptamine receptor 1A): involved in, IEA

Further genes annotated to more specific terms (4):
- ALDH9A1 (aldehyde dehydrogenase 9 family member A1)
- DDC (dopa decarboxylase)
- TPH1 (tryptophan hydroxylase 1)
- TPH2 (tryptophan hydroxylase 2)
